# arthrogryposis multiplex congenita-5

Organism: Xenopus tropicalis
Source: Alliance of Genome Resources disease annotations
Evidence codes: IEA electronic annotation

An arthrogryposis multiplex congenita that has material basis in homozygous or compound heterozygous mutation in the TOR1A gene on chromosome 9q34.

Associated genes (1):
- tor1a (torsin family 1, member A (torsin A)): implicated via orthology, IEA based on TOR1A (Hsa)

Identifier: DOID:0080981
Synonyms: AMC5
Parent terms: is a arthrogryposis multiplex congenita
